Organism: Bos taurus
Source: Gene Ontology annotations
Aspect: biological process
Evidence codes: IEA electronic annotation

Genes annotated directly: involved in, IEA (6):
EMILIN1, NEDD4, CADM4, MMRN2, PTPN1, DAB2IP

GO term: negative regulation of vascular endothelial growth factor receptor signaling pathway
Any process that stops, prevents, or reduces the frequency, rate or extent of vascular endothelial growth factor receptor signaling pathway activity.
Identifier: GO:0030948
Synonyms: down regulation of vascular endothelial growth factor receptor signaling pathway; down-regulation of vascular endothelial growth factor receptor signaling pathway; downregulation of vascular endothelial growth factor receptor signaling pathway; negative regulation of vascular endothelial growth factor receptor signalling pathway; negative regulation of VEGF receptor signaling pathway; negative regulation of VEGF receptor signalling pathway
Parent terms: is a negative regulation of signal transduction; is a regulation of vascular endothelial growth factor receptor signaling pathway; is a negative regulation of cellular response to growth factor stimulus
Regulates: negatively regulates vascular endothelial growth factor receptor signaling pathway
